Organism: Homo sapiens
Source: Enrichr library GO Biological Process 2026
Set type: genes annotated to a Gene Ontology biological process
Resource: http://www.geneontology.org/

Genes (9):
PADI2, SLIT3, SH2B3, ROBO1, EDN1, SLIT2, HIF1A, RNF113A, ACKR5

Set: Regulation of Chemokine-Mediated Signaling Pathway (GO:0070099)
